Organism: Gallus gallus
Source: Gene Ontology annotations
Aspect: biological process
Evidence codes: IEA electronic annotation

Genes annotated directly (1):
- TREM2 (triggering receptor expressed on myeloid cells 2): involved in, IEA

GO term: positive regulation of amyloid-beta clearance
Any process that activates or increases the frequency, rate or extent of amyloid-beta clearance.
Identifier: GO:1900223
Synonyms: positive regulation of beta-amyloid clearance; up regulation of beta-amyloid clearance; up-regulation of beta-amyloid clearance; upregulation of beta-amyloid clearance
Parent terms: is a positive regulation of multicellular organismal process; is a regulation of amyloid-beta clearance
Regulates: positively regulates amyloid-beta clearance
